stem cell proliferation
Bos taurus, Gene Ontology annotations

The multiplication or reproduction of stem cells, resulting in the expansion of a stem cell population. A stem cell is a cell that retains the ability to divide and proliferate throughout life to provide progenitor cells that can differentiate into specialized cells.

Identifier: GO:0072089
Parent terms: is a cell population proliferation
Child terms with annotated genes: hematopoietic stem cell proliferation (6); mesenchymal stem cell proliferation (1)
Aspect: biological process
Evidence codes: IEA electronic annotation; ISS sequence or structural similarity

Genes annotated directly (1):
- TRIM71 (tripartite motif containing 71): involved in, ISS

Genes annotated directly: involved in, IEA (5):
NES, WNT7B, RNF43, CD34, ZNRF3

Further genes annotated to more specific terms (6):
WNT2B ARIH2 WNT5A YTHDF2 SIX2 ETV6
